Organism: Homo sapiens
Source: Harmonizome dataset HMDB Metabolites of Enzymes
Set type: metabolite
Association: protein-metabolite associations by manual literature curation
Measurement: association by literature curation

Genes (34):
- SLC27A1 (solute carrier family 27 member 1)
- PNLIP (pancreatic lipase)
- CETP (cholesteryl ester transfer protein)
- MOGAT3 (monoacylglycerol O-acyltransferase 3)
- APOA5 (apolipoprotein A5)
- MTTP (microsomal triglyceride transfer protein)
- LIPF (lipase F, gastric type)
- CPT1A (carnitine palmitoyltransferase 1A)
- APOA1 (apolipoprotein A1)
- P4HB (prolyl 4-hydroxylase subunit beta)
- PNLIPRP2 (pancreatic lipase related protein 2 (gene/pseudogene))
- LPL (lipoprotein lipase)
- CD36 (CD36 molecule (CD36 blood group))
- CES1 (carboxylesterase 1)
- MGLL (monoglyceride lipase)
- LIPC (lipase C, hepatic type)
- DGAT2 (diacylglycerol O-acyltransferase 2)
- APOB (apolipoprotein B)
- CEL (carboxyl ester lipase)
- APOE (apolipoprotein E)
- DGAT1 (diacylglycerol O-acyltransferase 1)
- CPT1B (carnitine palmitoyltransferase 1B)
- LIPA (lipase A, lysosomal acid type)
- MOGAT2 (monoacylglycerol O-acyltransferase 2)
- APOA4 (apolipoprotein A4)
- MOGAT1 (monoacylglycerol O-acyltransferase 1)
- LIPE (lipase E, hormone sensitive type)
- CPT2 (carnitine palmitoyltransferase 2)
- PNPLA3 (patatin like domain 3, 1-acylglycerol-3-phosphate O-acyltransferase)
- PNLIPRP1 (pancreatic lipase related protein 1)
- PNPLA4 (patatin like domain 4, phospholipase and triacylglycerol lipase)
- LIPG (lipase G, endothelial type)
- PLB1 (phospholipase B1)
- APOC3 (apolipoprotein C3)

Gene list: TG(18:3(9Z,12Z,15Z)/22:4(7Z,10Z,13Z,16Z)/20:5(5Z,8Z,11Z,14Z,17Z))
Link: http://www.hmdb.ca/metabolites/HMDB55298
